microRNA set: thermosensory behavior (GO:0040040)
Species: Mus musculus
Database: miEAA, GO Annotations indirect mature

microRNAs (3):
mmu-miR-3097-5p, mmu-miR-9-5p, mmu-miR-136-5p
